# PR-DUB complex

Organism: Mus musculus
Source: Gene Ontology annotations
Aspect: cellular component
Evidence codes: IBA biological aspect of ancestor; IEA electronic annotation; ISO sequence orthology; ISS sequence or structural similarity

A multimeric protein complex that removes monoubiquitin from histone H2A. In Drosophila and mammals, the core of the complex is composed of Calypso/BAP1 and Asx/ASXL1, respectively.

Genes annotated directly (4):
- Asxl1 (ASXL transcriptional regulator 1): part of, ISS; IBA; ISO
- Asxl2 (ASXL transcriptional regulator 2): part of, IBA
- Asxl3 (ASXL transcriptional regulator 3): part of, IBA
- Bap1 (Brca1 associated protein 1): part of, ISS; IEA; ISO

Identifier: GO:0035517
Synonyms: Polycomb repressive deubiquitinase complex
Parent terms: is a PcG protein complex
